GO term: ameloblast differentiation
Species: Homo sapiens
Database: Gene Ontology annotations
Description: The process in which a relatively unspecialized cell acquires specialized features of an ameloblast, a cylindrical epithelial cell in the innermost layer of the enamel organ.
Identifier: GO:0036305
Parent terms: is a columnar/cuboidal epithelial cell differentiation
Aspect: biological process
Evidence codes: IBA biological aspect of ancestor; IEA electronic annotation; ISS sequence or structural similarity

Genes annotated directly (4):
- PKP1 (plakophilin 1): involved in, ISS; IEA
- ENAM (enamelin): involved in, IBA
- NTF4 (neurotrophin 4): involved in, ISS; IEA
- TJP1 (tight junction protein 1): involved in, ISS
